Organism: Homo sapiens
Source: Probes & Drugs

Targets (4):
- ALDH1A1 (aldehyde dehydrogenase 1 family member A1): biochemical pActivity 5.42
- FTL (ferritin light chain): biochemical pActivity 4.5
- HSD11B1 (hydroxysteroid 11-beta dehydrogenase 1): cellular pActivity 6.06
- LMNA (lamin A/C): biochemical pActivity 5.1

Compound: PD218384
